Organism: Homo sapiens
Source: miEAA, GO Annotations indirect mature

microRNAs (202):
hsa-let-7d-3p hsa-let-7e-3p hsa-miR-1-3p hsa-miR-106a-5p hsa-miR-106b-5p hsa-miR-1224-3p hsa-miR-1234-3p hsa-miR-1245a hsa-miR-1247-3p hsa-miR-1273c hsa-miR-1273h-5p hsa-miR-1277-5p hsa-miR-1289 hsa-miR-129-5p hsa-miR-1304-3p hsa-miR-1307-3p hsa-miR-132-3p hsa-miR-134-3p hsa-miR-139-5p hsa-miR-143-3p hsa-miR-149-3p hsa-miR-150-5p hsa-miR-17-3p hsa-miR-17-5p hsa-miR-181a-3p
hsa-miR-181a-5p hsa-miR-181b-5p hsa-miR-181c-5p hsa-miR-181d-5p hsa-miR-1827 hsa-miR-186-3p hsa-miR-190a-3p hsa-miR-1910-3p hsa-miR-192-5p hsa-miR-204-3p hsa-miR-2052 hsa-miR-20a-5p hsa-miR-20b-5p hsa-miR-2115-5p hsa-miR-212-3p hsa-miR-218-2-3p hsa-miR-219b-3p hsa-miR-24-3p hsa-miR-2467-3p hsa-miR-25-5p hsa-miR-2681-5p hsa-miR-27b-5p hsa-miR-302a-3p hsa-miR-302b-3p hsa-miR-302c-3p
hsa-miR-302d-3p hsa-miR-302e hsa-miR-302f hsa-miR-30b-3p hsa-miR-3120-3p hsa-miR-3136-3p hsa-miR-3160-5p hsa-miR-3178 hsa-miR-3192-5p hsa-miR-3198 hsa-miR-326 hsa-miR-330-5p hsa-miR-335-5p hsa-miR-3529-3p hsa-miR-3612 hsa-miR-3613-3p hsa-miR-3664-3p hsa-miR-3664-5p hsa-miR-3683 hsa-miR-3689a-3p hsa-miR-3689b-3p hsa-miR-3689c hsa-miR-371a-5p hsa-miR-371b-5p hsa-miR-372-3p
hsa-miR-372-5p hsa-miR-373-3p hsa-miR-373-5p hsa-miR-378a-5p hsa-miR-383-3p hsa-miR-3929 hsa-miR-4284 hsa-miR-4294 hsa-miR-4305 hsa-miR-4309 hsa-miR-4314 hsa-miR-4327 hsa-miR-4433a-3p hsa-miR-4453 hsa-miR-4478 hsa-miR-4486 hsa-miR-4505 hsa-miR-4508 hsa-miR-452-5p hsa-miR-4534 hsa-miR-4537 hsa-miR-4538 hsa-miR-4638-5p hsa-miR-4639-3p hsa-miR-4646-5p
hsa-miR-4649-3p hsa-miR-4662a-5p hsa-miR-4676-3p hsa-miR-4695-5p hsa-miR-4708-5p hsa-miR-4712-5p hsa-miR-4719 hsa-miR-4722-5p hsa-miR-4728-5p hsa-miR-4731-5p hsa-miR-4762-5p hsa-miR-4764-3p hsa-miR-4768-3p hsa-miR-4770 hsa-miR-4777-5p hsa-miR-485-5p hsa-miR-5011-5p hsa-miR-5089-5p hsa-miR-510-3p hsa-miR-510-5p hsa-miR-512-3p hsa-miR-512-5p hsa-miR-514a-5p hsa-miR-518a-5p hsa-miR-518d-5p
hsa-miR-518e-5p hsa-miR-518f-5p hsa-miR-519a-5p hsa-miR-519b-5p hsa-miR-519c-5p hsa-miR-519d-3p hsa-miR-520a-3p hsa-miR-520b-3p hsa-miR-520c-3p hsa-miR-520c-5p hsa-miR-520d-3p hsa-miR-520e-3p hsa-miR-520g-3p hsa-miR-520h hsa-miR-522-5p hsa-miR-523-5p hsa-miR-526a-5p hsa-miR-526b-3p hsa-miR-527 hsa-miR-541-3p hsa-miR-541-5p hsa-miR-548l hsa-miR-548n hsa-miR-556-5p hsa-miR-5585-5p
hsa-miR-5586-5p hsa-miR-5589-5p hsa-miR-5692a hsa-miR-578 hsa-miR-5787 hsa-miR-584-5p hsa-miR-6088 hsa-miR-615-3p hsa-miR-616-5p hsa-miR-619-5p hsa-miR-629-5p hsa-miR-640 hsa-miR-6499-3p hsa-miR-650 hsa-miR-6506-5p hsa-miR-6511a-5p hsa-miR-6513-3p hsa-miR-6514-5p hsa-miR-663b hsa-miR-665 hsa-miR-6778-3p hsa-miR-6779-5p hsa-miR-6780a-5p hsa-miR-6785-5p hsa-miR-6787-3p
hsa-miR-6790-3p hsa-miR-6794-3p hsa-miR-6799-5p hsa-miR-6806-5p hsa-miR-6808-5p hsa-miR-6821-3p hsa-miR-6844 hsa-miR-6883-5p hsa-miR-6884-5p hsa-miR-6893-5p hsa-miR-7106-5p hsa-miR-7107-5p hsa-miR-7108-5p hsa-miR-7114-5p hsa-miR-7155-3p hsa-miR-7160-5p hsa-miR-758-5p hsa-miR-760 hsa-miR-770-5p hsa-miR-7705 hsa-miR-7977 hsa-miR-8055 hsa-miR-8079 hsa-miR-8082 hsa-miR-892c-3p
hsa-miR-93-5p hsa-miR-940

microRNA set: FHF complex (GO:0070695)
